Hemibarbus mylodon: curated Gene Ontology annotations
Source: UniProt-GOA
Evidence codes: ISS sequence or structural similarity

mesenchyme migration (biological process, GO:0090131)
- acta2 (Aortic alpha-actin): involved in, ISS

positive regulation of gene expression (biological process, GO:0010628)
- acta2: involved in, ISS (has input UniProtKB:E1C3A6)

cell body (cellular component, GO:0044297)
- acta2: located in, ISS (part of mesenchymal stem cell)

cytoplasm (cellular component, GO:0005737)
- acta2: located in, ISS (part of mesenchymal stem cell)

cytoskeleton (cellular component, GO:0005856)
- A5JPN6 (Beta-actin 2): located in, ISS
- A5JPN5 (Beta-actin 1): located in, ISS

dense body (cellular component, GO:0097433)
- A5JPN6: located in, ISS
- A5JPN5: located in, ISS

filopodium (cellular component, GO:0030175)
- acta2: located in, ISS (part of mesenchymal stem cell)

focal adhesion (cellular component, GO:0005925)
- A5JPN6: located in, ISS
- A5JPN5: located in, ISS

lamellipodium (cellular component, GO:0030027)
- acta2: located in, ISS (part of mesenchymal stem cell)

plasma membrane (cellular component, GO:0005886)
- A5JPN6: located in, ISS
- A5JPN5: located in, ISS
